Golgi to plasma membrane protein transport (GO:0043001)
Rattus norvegicus, miEAA, GO Annotations indirect mature

microRNAs (1):
- rno-miR-290
